Organism: Homo sapiens
Source: Alliance of Genome Resources disease annotations
Evidence codes: IAGP association of genotype and phenotype

Associated genes (1):
- PACS1 (phosphofurin acidic cluster sorting protein 1): implicated, IAGP

Disease: Schuurs-Hoeijmakers syndrome
An autosomal dominant intellectual developmental disorder that has material basis in an autosomal dominant mutation of the PACS1 gene on chromosome 11q13.1-q13.2.
Identifier: DOID:0070047
Synonyms: autosomal dominant intellectual developmental disorder 17; autosomal dominant mental retardation 17; MRD17; PACS1-RELATED CONDITION; SHMS
Parent terms: is a autosomal dominant intellectual developmental disorder; is a syndrome
